Organism: Mus musculus
Source: miEAA, miRWalk GO mature

microRNAs (17):
mmu-miR-124-3p, mmu-miR-136-5p, mmu-miR-146a-5p, mmu-miR-155-5p, mmu-miR-15a-5p, mmu-miR-17-5p, mmu-miR-181a-5p, mmu-miR-181b-5p, mmu-miR-297a-5p, mmu-miR-301b-3p, mmu-miR-30e-5p, mmu-miR-324-3p, mmu-miR-340-5p, mmu-miR-34b-5p, mmu-miR-375-3p, mmu-miR-7b-5p, mmu-miR-9-5p

microRNA set: GO0034612 response to tumor necrosis factor
